# GOBP_METENCEPHALON_DEVELOPMENT

Organism: Homo sapiens
Source: MSigDB 2026.2.Hs, GO biological process

metencephalon development

Members (64):
ABAT AGTPBP1 ATF2 ATIC ATP7A CBLN1 CD3E CEND1 CLP1 COQ8B DLL1 EN1 FAIM2 FOXC1 FOXP2 FZD4 GART GLI2 GPR161 GRID2 GRIN3A HAP1 HNRNPD HSPA5 KCNC1
KCNE1 KIF14 KNDC1 LHX1 LPAR1 MDK MT-CO1 MT-ND4 MYO16 NAV2 NCOA1 NCOR2 NCSTN NEUROD1 NEUROD2 NLGN4X NRXN1 OGDH OPHN1 PAK1 PDSS2 PROX1 PSEN1 PTBP2 PTF1A
SCN5A SDF4 SEMA4C SEZ6 SEZ6L SEZ6L2 SSTR1 TRNP1 TTBK2 TUBA1A UQCRQ WHRN WNT1 ZNF365

Exact source: GO:0022037
